Organism: Xenopus laevis
Source: Gene Ontology annotations
Aspect: cellular component
Evidence codes: IEA electronic annotation

Genes annotated directly: part of, IEA (5):
psme1.S, psme2.L, psme3.L, psme1.L, psme3.S

GO term: proteasome activator complex
A multisubunit complex that activates the hydrolysis of small nonubiquitinated peptides by binding to the proteasome core complex.
Identifier: GO:0008537
Parent terms: is a protein-containing complex; part of proteasome accessory complex
